Phenotype: decreased protein kinase activity during mitotic S phase during cellular response to DNA damage
Species: Schizosaccharomyces pombe
Database: PomBase single-locus phenotype annotations
Description: A molecular function phenotype in which the observed rate of a protein kinase activity is decreased during S phase of the mitotic cell cycle during a cellular response to DNA damage.
Identifier: FYPO:0004244
Synonyms: reduced protein kinase activity during mitotic S phase during cellular response to DNA damage
Parent terms: is a decreased protein kinase activity during mitotic S phase; is a decreased protein kinase activity during cellular response to DNA damage

Genes whose perturbation gives this phenotype (2):
- mus81 (Holliday junction resolvase subunit Mus81): mus81-T275A (amino_acid_mutation, Not assayed or wild type, Western blot assay) PMID:19037101; mus81delta (deletion, Western blot assay) PMID:19037101
- rad3 (ATR checkpoint kinase Rad3): rad3delta (deletion, Enzyme assay data) PMID:19037101
